PMC10217168__F14
Homo sapiens, Harmonizome dataset PFOCR Pathway Figure Associations 2024

Graphical summary of the protective effect of Lactiplantibacillus plantarum Lac16 against enterohemorrhagic E (Pathway Figure Optical Character Recognition, )

Study: PMC10217168
Link: https://pfocr.wikipathways.org/figures/PMC10217168__F14.html
Set type: pathway
Association: protein-pathway associations extracted from figures in published literature
Measurement: association by literature curation

Genes (9):
- AXIN2 (axin 2)
- BAX (BCL2 associated X, apoptosis regulator)
- CCND1 (cyclin D1)
- CTNNB1 (catenin beta 1)
- FZD7 (frizzled class receptor 7)
- MYD88 (MYD88 innate immune signal transduction adaptor)
- TH (tyrosine hydroxylase)
- TLR4 (toll like receptor 4)
- TRAF6 (TNF receptor associated factor 6)
